microRNA set: RNA export from nucleus (GO:0006405)
Species: Homo sapiens
Database: miEAA, GO Annotations indirect mature

microRNAs (552):
hsa-miR-7110-5p, hsa-miR-3620-5p, hsa-miR-7515, hsa-miR-6769a-5p, hsa-miR-143-5p, hsa-miR-155-5p, hsa-miR-1827, hsa-miR-6752-5p, hsa-miR-122b-3p, hsa-miR-4789-3p, hsa-miR-6799-3p, hsa-miR-363-5p, hsa-miR-6079, hsa-miR-877-3p, hsa-miR-920, hsa-miR-3926, hsa-miR-30c-5p, hsa-miR-194-5p, hsa-miR-6860, hsa-miR-3660, hsa-miR-2110, hsa-miR-4707-3p, hsa-miR-4475, hsa-miR-1266-3p, hsa-miR-6799-5p,
hsa-miR-1293, hsa-miR-3925-5p, hsa-miR-196a-5p, hsa-miR-142-3p, hsa-miR-4701-5p, hsa-miR-619-5p, hsa-miR-95-5p, hsa-miR-7110-3p, hsa-miR-6879-5p, hsa-miR-499b-3p, hsa-miR-25-3p, hsa-miR-3135b, hsa-miR-6090, hsa-miR-6873-3p, hsa-miR-4794, hsa-miR-3613-5p, hsa-miR-570-5p, hsa-miR-4256, hsa-miR-2355-5p, hsa-miR-6766-5p, hsa-miR-548x-5p, hsa-miR-4447, hsa-miR-6751-3p, hsa-miR-3163, hsa-miR-412-3p,
hsa-miR-944, hsa-miR-219a-2-3p, hsa-miR-6727-3p, hsa-miR-4486, hsa-miR-203b-3p, hsa-miR-548t-3p, hsa-miR-589-5p, hsa-miR-4436b-3p, hsa-miR-6514-3p, hsa-miR-31-5p, hsa-miR-7847-3p, hsa-miR-6780a-5p, hsa-miR-6798-5p, hsa-miR-6730-3p, hsa-miR-5692c, hsa-miR-3125, hsa-miR-17-3p, hsa-miR-6769b-3p, hsa-miR-30a-3p, hsa-miR-6785-5p, hsa-miR-1910-5p, hsa-miR-6827-5p, hsa-miR-548ba, hsa-miR-6515-3p, hsa-miR-548ap-3p,
hsa-miR-767-3p, hsa-miR-216a-5p, hsa-miR-377-5p, hsa-miR-5007-5p, hsa-miR-495-3p, hsa-miR-4279, hsa-miR-421, hsa-miR-496, hsa-miR-5186, hsa-miR-323a-3p, hsa-miR-1183, hsa-miR-6817-3p, hsa-miR-548at-3p, hsa-miR-3684, hsa-miR-4675, hsa-miR-497-5p, hsa-miR-8070, hsa-miR-3186-3p, hsa-miR-3183, hsa-miR-99b-5p, hsa-miR-7106-5p, hsa-miR-4457, hsa-miR-455-3p, hsa-miR-5680, hsa-miR-6768-3p,
hsa-miR-7-2-3p, hsa-miR-20a-5p, hsa-miR-3652, hsa-miR-6812-5p, hsa-miR-514a-5p, hsa-miR-4271, hsa-miR-6507-5p, hsa-miR-339-5p, hsa-miR-3129-5p, hsa-miR-4267, hsa-miR-6780b-5p, hsa-miR-6822-3p, hsa-miR-6840-3p, hsa-miR-4762-5p, hsa-miR-1291, hsa-miR-3672, hsa-miR-1913, hsa-miR-6762-5p, hsa-miR-548z, hsa-miR-505-3p, hsa-miR-195-5p, hsa-miR-613, hsa-miR-23b-3p, hsa-miR-6848-5p, hsa-miR-520f-5p,
hsa-miR-184, hsa-miR-6847-5p, hsa-miR-503-5p, hsa-miR-7108-5p, hsa-miR-24-3p, hsa-miR-302f, hsa-miR-452-3p, hsa-miR-4435, hsa-miR-6880-5p, hsa-miR-4312, hsa-miR-7843-5p, hsa-miR-3678-3p, hsa-miR-744-3p, hsa-miR-129-1-3p, hsa-miR-769-3p, hsa-let-7i-5p, hsa-miR-450a-1-3p, hsa-miR-671-5p, hsa-miR-4719, hsa-miR-649, hsa-miR-6800-5p, hsa-miR-4778-3p, hsa-miR-17-5p, hsa-miR-4697-5p, hsa-miR-744-5p,
hsa-miR-4300, hsa-miR-1910-3p, hsa-miR-6893-3p, hsa-miR-5001-5p, hsa-miR-4738-3p, hsa-miR-3689c, hsa-miR-196b-5p, hsa-miR-3120-5p, hsa-miR-4687-5p, hsa-miR-548h-3p, hsa-miR-378a-3p, hsa-miR-6735-5p, hsa-miR-5591-3p, hsa-miR-92a-2-5p, hsa-miR-588, hsa-miR-4433b-3p, hsa-miR-6747-3p, hsa-miR-18b-3p, hsa-miR-3187-5p, hsa-miR-423-3p, hsa-miR-5089-3p, hsa-miR-3173-5p, hsa-miR-8081, hsa-miR-4488, hsa-miR-298,
hsa-miR-6811-3p, hsa-miR-548ay-3p, hsa-miR-504-3p, hsa-miR-324-5p, hsa-miR-4793-3p, hsa-miR-3190-5p, hsa-miR-424-5p, hsa-miR-1237-5p, hsa-miR-6851-5p, hsa-miR-3154, hsa-miR-6751-5p, hsa-miR-6833-5p, hsa-miR-199b-3p, hsa-miR-4656, hsa-miR-3651, hsa-miR-6788-5p, hsa-miR-762, hsa-miR-3689b-5p, hsa-miR-15a-5p, hsa-miR-130a-5p, hsa-miR-4715-3p, hsa-miR-140-3p, hsa-miR-618, hsa-miR-6847-3p, hsa-miR-3934-5p,
hsa-miR-6737-5p, hsa-miR-6829-5p, hsa-miR-499a-3p, hsa-miR-96-5p, hsa-miR-6501-5p, hsa-miR-367-5p, hsa-miR-6828-5p, hsa-miR-375-3p, hsa-miR-6868-5p, hsa-miR-660-5p, hsa-miR-26b-5p, hsa-miR-6807-5p, hsa-miR-18a-3p, hsa-miR-6719-3p, hsa-miR-149-5p, hsa-miR-4524a-3p, hsa-miR-206, hsa-miR-5698, hsa-miR-425-3p, hsa-miR-646, hsa-miR-6756-5p, hsa-miR-222-3p, hsa-miR-22-5p, hsa-miR-6837-3p, hsa-miR-3187-3p,
hsa-miR-30e-3p, hsa-miR-1304-3p, hsa-miR-3913-5p, hsa-miR-6888-5p, hsa-miR-340-5p, hsa-miR-466, hsa-miR-133b, hsa-miR-1914-5p, hsa-let-7a-5p, hsa-miR-5047, hsa-miR-548ag, hsa-miR-4426, hsa-miR-129-5p, hsa-miR-1224-5p, hsa-miR-4284, hsa-miR-1184, hsa-miR-6745, hsa-miR-7854-3p, hsa-miR-4423-5p, hsa-miR-6505-5p, hsa-miR-92a-3p, hsa-miR-3689d, hsa-miR-4639-3p, hsa-miR-6824-3p, hsa-miR-4646-5p,
hsa-miR-1205, hsa-miR-30c-1-3p, hsa-miR-34a-5p, hsa-miR-4786-3p, hsa-miR-4537, hsa-miR-638, hsa-miR-670-5p, hsa-miR-4651, hsa-miR-1255b-5p, hsa-miR-6835-5p, hsa-miR-652-3p, hsa-miR-664a-3p, hsa-miR-4492, hsa-miR-612, hsa-miR-324-3p, hsa-miR-149-3p, hsa-miR-4795-5p, hsa-miR-6504-5p, hsa-let-7b-5p, hsa-miR-122-5p, hsa-miR-4526, hsa-miR-548g-5p, hsa-miR-6721-5p, hsa-miR-1180-3p, hsa-miR-4684-5p,
hsa-let-7g-5p, hsa-miR-6131, hsa-miR-93-5p, hsa-miR-579-3p, hsa-miR-4722-3p, hsa-miR-4662b, hsa-miR-15b-5p, hsa-miR-1-3p, hsa-miR-92b-3p, hsa-miR-7-1-3p, hsa-miR-1279, hsa-miR-647, hsa-miR-513b-5p, hsa-miR-4741, hsa-let-7f-5p, hsa-miR-4316, hsa-miR-876-3p, hsa-miR-6888-3p, hsa-miR-1255a, hsa-miR-320a-3p, hsa-miR-548bb-3p, hsa-miR-6499-3p, hsa-miR-6730-5p, hsa-miR-6819-5p, hsa-miR-4524b-3p,
hsa-miR-548m, hsa-miR-593-3p, hsa-miR-561-3p, hsa-miR-4472, hsa-miR-4660, hsa-miR-605-5p, hsa-miR-5585-5p, hsa-miR-4717-3p, hsa-miR-6782-5p, hsa-miR-3689b-3p, hsa-miR-4524a-5p, hsa-let-7c-5p, hsa-miR-548d-3p, hsa-miR-199a-3p, hsa-miR-651-3p, hsa-miR-186-5p, hsa-miR-1229-3p, hsa-miR-342-5p, hsa-miR-548ac, hsa-miR-23c, hsa-miR-3674, hsa-miR-6843-3p, hsa-miR-4483, hsa-miR-4664-5p, hsa-miR-4536-5p,
hsa-miR-106b-5p, hsa-miR-30c-2-3p, hsa-miR-9-5p, hsa-miR-4725-3p, hsa-miR-3689a-5p, hsa-miR-2392, hsa-miR-204-3p, hsa-miR-4328, hsa-miR-3192-5p, hsa-miR-216b-5p, hsa-miR-4261, hsa-miR-6500-3p, hsa-miR-4752, hsa-miR-4768-3p, hsa-miR-193b-3p, hsa-miR-183-3p, hsa-miR-330-3p, hsa-miR-4632-5p, hsa-miR-6077, hsa-miR-93-3p, hsa-miR-6779-3p, hsa-miR-98-5p, hsa-miR-6511b-5p, hsa-miR-6845-3p, hsa-miR-664b-3p,
hsa-miR-134-3p, hsa-miR-4533, hsa-miR-30a-5p, hsa-miR-7703, hsa-miR-6752-3p, hsa-miR-8057, hsa-miR-5693, hsa-miR-624-5p, hsa-miR-5591-5p, hsa-miR-219b-3p, hsa-miR-665, hsa-miR-4498, hsa-miR-3942-3p, hsa-miR-5681a, hsa-miR-4696, hsa-miR-1285-3p, hsa-miR-221-5p, hsa-miR-1226-3p, hsa-miR-4803, hsa-miR-2115-3p, hsa-miR-552-3p, hsa-miR-6748-5p, hsa-miR-5692b, hsa-miR-5696, hsa-miR-603,
hsa-miR-4307, hsa-miR-6779-5p, hsa-miR-6754-3p, hsa-miR-4430, hsa-miR-185-5p, hsa-miR-323a-5p, hsa-miR-20b-5p, hsa-miR-7114-5p, hsa-miR-23a-3p, hsa-miR-764, hsa-miR-197-3p, hsa-miR-6773-3p, hsa-miR-548s, hsa-miR-3689e, hsa-miR-378g, hsa-miR-6769b-5p, hsa-miR-6817-5p, hsa-miR-4647, hsa-miR-4760-3p, hsa-miR-4641, hsa-miR-369-3p, hsa-miR-218-5p, hsa-miR-3122, hsa-miR-509-3-5p, hsa-miR-4257,
hsa-miR-29b-2-5p, hsa-miR-185-3p, hsa-miR-451b, hsa-miR-1296-5p, hsa-miR-6513-5p, hsa-miR-4524b-5p, hsa-miR-1587, hsa-miR-1468-3p, hsa-miR-2113, hsa-miR-3169, hsa-miR-548f-5p, hsa-miR-6845-5p, hsa-miR-16-5p, hsa-miR-6842-5p, hsa-miR-7977, hsa-miR-6506-5p, hsa-miR-8077, hsa-miR-22-3p, hsa-miR-1267, hsa-miR-188-3p, hsa-miR-3689a-3p, hsa-miR-4682, hsa-miR-519d-3p, hsa-miR-3916, hsa-miR-3156-3p,
hsa-miR-644a, hsa-miR-4668-5p, hsa-miR-1179, hsa-miR-5688, hsa-miR-6803-5p, hsa-miR-1260b, hsa-miR-4643, hsa-miR-6890-3p, hsa-miR-486-3p, hsa-miR-548c-3p, hsa-miR-6883-5p, hsa-miR-6844, hsa-miR-1199-5p, hsa-miR-4723-3p, hsa-miR-4324, hsa-miR-3064-5p, hsa-miR-8485, hsa-miR-4677-3p, hsa-miR-6848-3p, hsa-miR-4458, hsa-miR-125a-3p, hsa-let-7e-5p, hsa-miR-153-5p, hsa-miR-21-3p, hsa-miR-6736-3p,
hsa-miR-4500, hsa-miR-6859-5p, hsa-miR-361-5p, hsa-miR-4452, hsa-miR-664a-5p, hsa-miR-106b-3p, hsa-miR-636, hsa-miR-6775-3p, hsa-miR-374a-5p, hsa-miR-4418, hsa-miR-125b-2-3p, hsa-miR-4444, hsa-miR-1294, hsa-miR-331-3p, hsa-miR-4747-3p, hsa-miR-6811-5p, hsa-miR-1203, hsa-miR-1236-3p, hsa-miR-30b-3p, hsa-miR-1976, hsa-miR-3158-5p, hsa-miR-370-3p, hsa-miR-6737-3p, hsa-miR-760, hsa-miR-509-5p,
hsa-miR-484, hsa-miR-5007-3p, hsa-miR-4753-5p, hsa-miR-2467-3p, hsa-miR-224-5p, hsa-miR-370-5p, hsa-miR-4314, hsa-miR-6838-5p, hsa-miR-548as-3p, hsa-miR-1273h-5p, hsa-miR-1260a, hsa-miR-1255b-2-3p, hsa-miR-668-3p, hsa-miR-3689f, hsa-miR-6516-5p, hsa-miR-129-2-3p, hsa-miR-328-3p, hsa-miR-30d-3p, hsa-miR-7111-3p, hsa-miR-577, hsa-miR-6747-5p, hsa-miR-4726-3p, hsa-miR-4529-5p, hsa-miR-1301-3p, hsa-miR-608,
hsa-miR-6790-3p, hsa-miR-4755-3p, hsa-miR-19b-3p, hsa-miR-548aj-5p, hsa-miR-4330, hsa-miR-7158-3p, hsa-miR-488-3p, hsa-miR-6764-3p, hsa-miR-8055, hsa-miR-5008-3p, hsa-miR-942-5p, hsa-miR-518c-5p, hsa-miR-6846-5p, hsa-miR-4769-3p, hsa-miR-663b, hsa-miR-490-5p, hsa-miR-326, hsa-miR-615-3p, hsa-miR-6511a-5p, hsa-miR-6125, hsa-miR-33a-3p, hsa-miR-4477a, hsa-miR-4666a-5p, hsa-miR-6787-3p, hsa-miR-6864-3p,
hsa-miR-7157-3p, hsa-miR-3663-3p, hsa-miR-6890-5p, hsa-miR-4728-5p, hsa-let-7d-5p, hsa-miR-8073, hsa-miR-330-5p, hsa-miR-3663-5p, hsa-miR-374b-5p, hsa-miR-1244, hsa-miR-6726-5p, hsa-miR-3137, hsa-miR-887-5p, hsa-miR-205-3p, hsa-miR-6821-3p, hsa-miR-4433a-3p, hsa-miR-548aw, hsa-miR-4797-5p, hsa-miR-378a-5p, hsa-miR-548ai, hsa-miR-5189-5p, hsa-miR-6134, hsa-miR-3191-5p, hsa-miR-548aa, hsa-miR-6842-3p,
hsa-miR-6086, hsa-miR-6894-3p
